# PD226059

Organism: Homo sapiens
Source: Probes & Drugs

Targets (4):
- AMPC: biochemical pActivity 4.5
- KDM4E (lysine demethylase 4E): biochemical pActivity 4.4
- KMT2A (lysine methyltransferase 2A): biochemical pActivity 4.4
- MEN1 (menin 1): biochemical pActivity 4.4
